GO term: structural molecule activity
Species: Danio rerio
Database: Gene Ontology annotations
Description: The action of a molecule that contributes to the structural integrity of a complex.
Identifier: GO:0005198
Parent terms: is a molecular_function
Child terms with annotated genes: structural constituent of ribosome (66); structural constituent of cytoskeleton (28); extracellular matrix structural constituent (57); structural constituent of eye lens (14); structural constituent of bone (1); structural constituent of muscle (11); structural constituent of nuclear pore (16); structural constituent of myelin sheath (6); structural constituent of skin epidermis (10); structural constituent of chromatin (38); structural constituent of synapse (14); protein complex scaffold activity (13)
Aspect: molecular function
Evidence codes: IBA biological aspect of ancestor; IEA electronic annotation; ISS sequence or structural similarity

Genes annotated directly (1):
- popdc1 (popeye domain cAMP effector 1): enables, ISS; IBA

Genes annotated directly: enables, IEA (80):
- cldn19 (claudin 19)
- nefma (neurofilament medium chain a)
- cldn10b (claudin 10b)
- inaa (internexin neuronal intermediate filament protein, alpha a)
- nefla (neurofilament light chain a)
- sntb2 (syntrophin, beta 2)
- neff2 (neuronal intermediate filament family member 2)
- snta1 (syntrophin, alpha 1)
- zgc:92380 (zgc:92380)
- cldn18 (claudin 18)
- cldng (claudin g)
- nefmb (neurofilament medium chain b)
- cldn10d (claudin 10d)
- krt99 (keratin 99)
- vimr1 (vimentin-related 1)
- cldn28 (claudin 28)
- cldn7a (claudin 7a)
- wu:fk65c09 (wu:fk65c09)
- zgc:136930 (zgc:136930)
- sntg2 (syntrophin, gamma 2)
- epb41l2 (erythrocyte membrane protein band 4.1 like 2)
- sntg1 (syntrophin, gamma 1)
- si:dkey-222f2.1 (si:dkey-222f2.1)
- krt222 (keratin 222)
- epb41a (erythrocyte membrane protein band 4.1a)
- vimr2 (vimentin-related 2)
- cldn20 (claudin 20)
- cldn23.2 (claudin 23.2)
- iffo1a (intermediate filament family orphan 1a)
- copg2 (coat protein complex I subunit gamma 2)
- cldnd (claudin d)
- cltb (clathrin, light chain B)
- si:dkey-178k16.1 (si:dkey-178k16.1)
- copb1 (coat protein complex I subunit beta 1)
- lad1 (ladinin)
- cldn35 (claudin 35)
- cldn5c
- krt92 (keratin 92)
- krt96 (keratin 96)
- cldn23.1 (claudin 23.1)
- iffo2a (intermediate filament family orphan 2a)
- cldnf (claudin f)
- cldn10l2 (claudin 10-like 2)
- cltca (clathrin, heavy chain a (Hc))
- cltcl1 (clathrin heavy chain like 1)
- krt1-c5 (keratin, type 1, gene c5)
- cltcb (clathrin, heavy chain b (Hc))
- inab (internexin neuronal intermediate filament protein, alpha b)
- cldn5b (claudin 5b)
- cldna (claudin a)
- krt5 (keratin 5)
- iffo2b (intermediate filament family orphan 2b)
- cldn10e (claudin 10e)
- cldn26 (claudin 26)
- cldn34a (claudin 34a)
- cldnj (claudin j)
- bfsp1 (beaded filament structural protein 1)
- krt1-19e (keratin, type 1, 19e)
- si:dkey-183i3.5 (si:dkey-183i3.5)
- cldn23l (claudin 23-like)
- cldn15la (claudin 15-like a)
- iffo1b (intermediate filament family orphan 1b)
- si:dkey-222n6.2 (si:dkey-222n6.2)
- cldn7b (claudin 7b)
- cldn31 (claudin 31)
- cldn2 (claudin 2)
- seh1l (SEH1-like (S. cerevisiae))
- ctnna1 (catenin alpha 1)
- krt4 (keratin 4)
- bfsp2 (beaded filament structural protein 2, phakinin)
- epb41l3a (erythrocyte membrane protein band 4.1 like 3a)
- krt18a.1 (keratin 18a, tandem duplicate 1)
- ttn.1 (titin, tandem duplicate 1)
- cryabb (crystallin, alpha B, b)
- krt18a.2 (keratin 18a, tandem duplicate 2)
- krt1-19d (keratin, type 1, gene 19d)
- krt15 (keratin 15)
- desma (desmin a)
- cldn15lb (claudin 15-like b)
- krt98 (keratin 98)

Genes annotated directly: enables, IBA (11):
dspa, dspb, eppk1, evpla, lyrm4a, lyrm4b, popdc2, psmd11a, psmd11b, sec31a, vps25

Further genes annotated to more specific terms (249):
mrpl2, si:ch73-368j24.13, rpl10, mrpl49, mrpl12, mybpc2a, thbs4b, si:ch211-103n10.5, rps21, rpl18a, nup35, gfap, spag9b, col17a1a, si:ch73-368j24.11, macroh2a1, rpl24, nup58, mrps31, zp3a.1, col26a1, elna, cavin1a, thbs4a, si:ch73-368j24.12,
mrpl33, ubc, isg15, mrps18a, zmp:0000000760, si:ch211-113a14.24, rpl27, dlg4b, bsnb, marveld1, mrpl10, erc1b, tpra, sos1, col27a1a, zp3d.2, crygm2e, nup54, zp2.3, rpl36a, pear1, myl1, pom121, mrpl52, col8a2,
krt8, h3-3a, cryaa, mrpl47, rps25, si:ch211-113a14.18, tuba1c, nup93, pllp, rps15a, erc1a, col11a2, faub, scara3, muc5.3, rplp0, akap13b, mybpha, si:dkey-261m9.11, plecb, mrpl4, crybb1l1, emid1, myom2a, crygs1,
rpl19, plp1b, dlg1b, mrpl36, abtb3a, mrpl24, mrpl57, rpl36, zp3.2, crygm2d9, crygm2d1, bglapl, tuba4l, thbs2b, col5a1, pclob, mrpl16, mrpl15, h2ax, col18a1a, elnb, zgc:153867, lim2.4, mrps12, si:ch211-113a14.15,
col17a1b, col5a2b, mrpl55, rps11b, synm, srbd1, crygn2, hist1h2a10, hist2h3ca1, myom1a, si:dkey-23a13.17, rps4x, mapk8ip1b, rps3a, actb2, tcap, hist1h2a5, mrpl41, rpl10a, crygn1, mrpl32, si:dkey-57a22.15, col4a6, cul3a, si:ch211-196i2.1,
sh3rf1, col11a1a, nup88, si:dkey-108k21.24, col9a3, mrps34, thbs1b, si:ch211-39f2.3, zp2.1, thbs3b, nup153, mbpb, spag9a, zgc:114046, mrpl54, rpsa, hspb2, sptbn1, tln2a, col4a4, hist2h2l, col10a1a, col8a1b, ncmap, mapk8ip2,
tubb2b, nup62l, mrps23, col5a3a, si:ch211-113a14.7, tuba1b, mrps21, zgc:110216, cul5a, col5a3b, rsl24d1, zp3.1, nup133, col4a2, rps8a, rims3, si:dkey-21p1.3, mrpl51, mapk8ip3, nup188, col9a2, nup107, si:dkey-17m8.1, sptbn4b, rps28,
si:ch211-114n24.6, dlg2, col4a3, col28a2a, tubb6, si:ch211-113a14.25, mrps10, mrps15, cul4b, dlg1a, tln2b, mapk8ip1a, nup205, mrpl1, cul2, col24a1, hist1h2a4, mrpl3, si:ch1073-153i20.5, rpl8, sptbn2, hist2h3c, mrps24, si:ch73-368j24.5, gdpd4b,
histh1l3, rpl23, col15a1b, rpl34, si:zfos-1505d6.3, zgc:173552, megf11, si:ch1073-159d7.5, si:dkey-108k21.11, nup98, mrps35, mrpl14, mrpl23, myom1b, col4a5, tln1, rps7, unm_sa38659, tubb1, si:dkey-261m9.19, si:dkey-23a13.22, rpl13, rps18, zp2.6, lamb2,
col5a2a, mrpl34, tprb, si:dkey-261m9.6, si:ch211-113a14.17, mrps7, zp3c, crygm2d21, h1l1, comp, mrpl37, tuba2, sptb, col16a1, col27a1b, mybpc2b, col9a1b, h2az2a, zp2.5, tube1, col4a1, rpl35, mbpa, nup85
